Disease: Jawad syndrome
Species: Homo sapiens
Database: Orphanet rare diseases and associated genes
Description: Jawad syndrome is a rare, genetic, multiple congenital anomalies/dysmorphic syndrome characterized by congenital microcephaly wih facial dysmorphism (sloping forehead, prominent nose, mild retrognathia), moderate to severe, non-progressive intellectual disability and symmetrical digital malformations of variable degree, including brachydactyly of the fifth fingers with single flexion crease, clinodactyly, syndactyly, polydactyly and hallux valgus. Congenital anonychia and white café au lait-like spots on the skin of hands and feet are also associated.
Identifier: ORPHA:313795
Parent terms: is a Syndrome with microcephaly as a major feature; is a Multiple congenital anomalies/dysmorphic syndrome-intellectual disability; is a Genetic multiple congenital anomalies/dysmorphic syndrome-intellectual disability

Associated genes (1):
- RBBP8 (RB binding protein 8, endonuclease): disease-causing germline mutation(s)
